# ZSCAN30 (zinc finger and SCAN domain containing 30)

Organism: Homo sapiens
Source: ChIP-Atlas target genes
Method: ChIP-seq peaks within 1 kb of the transcription start site, averaged over public experiments; at most 1,000 genes are listed

Genes ranked by mean peak score (1000):
NPAS4, ITPKC, COQ8B, XKR7, IQSEC3, BAZ2A, RNF24, RAB37, HTR5A, CELSR3, L1CAM, GLRA1, MTRNR2L2, POLR2J3, FAAP24, CEP89, CPLX2, LSM14A, HELZ, TMEM242, STX16, GTF2H2, GTF2H2C, LIN7C, POLR3E,
MRPL38, CHGB, AURKAIP1, ARF4, NUF2, USPL1, HMGB1, MTF2, MED23, BARHL1, GTF2H2C_2, MTRNR2L8, DPY19L4, SLC39A3, SF3A3, EIF2D, RPL37, NME1-NME2, NME1, AARS2, GTF3C3, CALCOCO1, FRA10AC1, CASC3, MRPS31,
DRG2, GBA1, STX18, SNAP25, WDR36, RBBP5, CCNL1, NDUFS7, ACIN1, HS3ST3A1, TEFM, DCP1A, USP30, NDUFAF1, TRIP4, PSMF1, INTS12, GSTCD, EPHA10, H4C15, H4C14, SMARCD2, AP3S2, IFI6, PEX3,
ADAT2, LHFPL5, SELENOT, CCDC88A, C17orf75, TBC1D13, CDK5RAP1, CDIP1, MAVS, FAM227B, DTWD1, ZBTB45, HEATR5A, MRPL21, IGHMBP2, DSTYK, RANBP3, WDR74, RBM45, GDAP1L1, DCAF10, MAP7, MOB4, LRRC37A3, POLR1B,
MRO, MRPL40, HIRA, NSFL1C, CHD1L, TMEM41A, MAGEF1, HCFC2, GLT8D2, MTIF2, MAPK8IP2, SARS2, MRPS12, SIRT4, HEMK2, PRMT5, SLC24A1, INTS14, ZC3H6, ZNF23, RPL27, PSMD9, HPD, NOXA1, DMAP1,
ZNF461, TRDMT1, PLEKHM3, ANKRD36, HERC5, DNAJC6, TATDN3, NSL1, ABCA3, WDR11, EVI5, LOC112694756, ANK1, RPS7, ZMPSTE24, TACO1, ATP5F1B, METTL9, BMS1, ATIC, TMEM101, CALM1, IRF9, PHGDH, SAR1B,
SAMD4B, SLC35E2B, MRPL44, TSFM, WASHC2C, PCID2, CUL4A, OTUD7B, KATNA1, PLD6, GTPBP3, CCNC, ANO8, MAN2C1, NEURL2, CTSA, ANKRD40, SOD2, SRRM3, SNRPB, SCAND1, H4C3, SNAP47, KDM3A, JMJD4,
CTPS1, BRWD1, DDX1, PRKAB2, XTBD1, VPS36, SCFD1, RCOR3, EIF3C, NTSR2, SNAPC5, RBM28, WTAP, SLC44A1, RRN3, COPS7B, LUC7L, TRIAP1, STEAP1, ZER1, NOC3L, TIGD1, EIF4E2, RFC1, NBPF1,
KDM1A, CPPED1, PAXBP1, GCN1, BDKRB2, KANSL3, NACA, IPO4, PAFAH2, ANKRD36C, LATS1, ADPGK, SHROOM1, SLC7A6OS, PRMT7, MNS1, HPCA, STAT3, ZNF770, VANGL2, SREBF2, SSBP1, SLC35E2A, DNAJC9, TMEM181,
ZFP30, DPP9, ZNF233, HEXA, R3HCC1, SCAMP1, C10orf88, NPPB, DYRK1A, KCNK12, JMJD1C, COMMD2, VPS25, ZNF76, H4C12, UTP3, UBOX5, GSTA4, FASTKD5, VPS16, PCED1A, KIF21A, HOXC5, WASHC2A, PET117,
KAT14, HMGN4, AP5S1, NCBP3, PTPRS, DDX59, PEX39, POT1, POLDIP3, ITGB3BP, EFCAB7, ADPRS, ZSCAN12, RWDD1, API5, IFT56, TARS3, MSL2, EEF2K, SNRPD1, SDHAF3, NSUN4, NMNAT1, LZIC, PAF1,
GFER, HES3, FAM133B, SLC33A1, POLR3B, HNRNPH1, VPS13B, NDUFA12, MTF1, HNRNPA1L2, HBQ1, EIF2B3, MRPL53, NOTCH2NLA, KLHL20, ZKSCAN2, NOL11, TOP3B, PPIP5K2, GIN1, DEDD, ZNF3, TTI2, TMEM222, GCFC2,
OSTM1, TMEM230, RPL5, SAYSD1, NOTCH2NLB, AAR2, DPP8, ABCC6, TFPT, PRPF31, LAMP1, TSLIG3B, TSEN15, PRR19, PAFAH1B3, NCDN, KIAA0319L, COIL, UTP11, TUBGCP3, KIFC1, DUS1L, SMG8, DHDDS, SEC13,
MSH3, MRPL39, DHFR, CNPY3, HDAC2, ALG10B, C1orf53, CNPPD1, THTPA, DLC1, CHRNB2, SLC41A2, CTNNB1, PSMD3, LTV1, SLC12A5, THOC3, SCRT1, CCAR2, NDUFAB1, EFCAB10, KPNB1, CCDC92B, RSPH3, SLC25A51,
RNF187, ITFG2, RHOT2, ZFP14, UNC80, KLHL12, UBE2Q1, HSPE1-MOB4, HSPE1, HSPD1, ARL6IP1, TNPO3, PDE4DIP, HINT3, ZNF410, GFM1, CFAP206, TRAF6, RAG1, RETSAT, DDX18, CLK3, ZNF839, SGF29, POFUT3,
ZNF786, SLC35A3, MCC, SST, PRKDC, MCM4, RAB11FIP5, POLR2C, DHX8, SUPT7L, SLC4A1AP, PRICKLE4, NAA60, FRS3, TMEM106B, TOB2, KRR1, RSAD1, POLR1H, CCDC59, CENPS-CORT, CENPS, CDC16, ZNF180, ZNF425,
ZNF398, MRPL58, EDC4, ATR, VTA1, NMBR, LGALS8, EFCAB13, OPA1, ATP5MC2, MMP24, DCPS, TPRA1, SURF6, STAC, RBL1, GPATCH1, SMAD5, INTS2, NFAT5, ECI1, ZNF391, NUP107, IPO13, CRYBG3,
IFT38, PPM1L, TTC4, TCTN3, OGDHL, MYH7B, GSS, DHX40, CMTR2, ZSCAN30, SPOP, ZNF165, NUTM1, NOP10, HLCS, HECTD1, SLX9, MARCHF7, DNPH1, RBSN, GARS1, FEM1B, TCF12, FMNL3, DCAF8,
CCDC97, AP3S1, ZBTB40, NEK9, FAM53C, COQ8A, CDC25C, ARHGEF4, RABGGTA, MRPL3, GORASP2, CRLS1, AGL, AATF, SRSF3, MAP4K5, DUS4L-BCAP29, DUS4L, COG5, ATL1, FBXW2, MCOLN1, EBAG9, VPS9D1, PPP4R3A,
MARCHF8, CDC73, ARFGAP3, GRM1, VPS29, SLC25A13, RAD9B, MFF, FRG1, KMT2C, SELENOH, SCRT2, CFAP20, MTRFR, TRIM67, STX8, RPL15, NKIRAS1, ERCC6L2, DISC1, CFAP52, TSPAN10, STUB1, NR1H2, NPLOC4,
NOL7, SF3B6, FAM228B, EXD2, COX16, TMA16, AFF1, NR1H3, ACP2, ABCB10, ASNS, RUSF1, POLG, TBCB, POLR2I, MRPL16, C18orf32, NCOA5, TMBIM4, FHAD1, CITED2, ZSCAN9, ZNF570, NUP62, IL4I1,
ATF5, HDDC2, ZNF566, KCNH1, AP3B2, NDUFC2-KCTD14, NDUFC2, GINS1, RTTN, POGK, L2HGDH, DMAC2L, DDX46, MAPK14, CYP20A1, TM9SF1, KCTD5, ZSCAN26, USP15, TRMO, TBC1D19, PCNA, NDUFS3, KBTBD4, GMNN,
TOR1AIP1, FOXJ3, ESYT1, ERCC5, ZFP69B, SEC14L1, RGS9, RAD54L2, PSMD8, LSG1, THAP10, LRRC49, ZSCAN25, MYOM3, ASB6, NRL, TSC22D4, KLLN, ENOSF1, NCOA3, PMVK, LINGO1, INTS5, WDR24, CFAP418,
AGK, IL17RC, FAM156B, FAM156A, COQ5, THEM4, REXO2, NOTCH2, GTF3C6, EXOSC6, ANKRD18B, UBE2L3, SRF, RUFY2, SRCAP, RANBP2, PUM2, PROSER1, NHLRC3, MAP3K3, LOC730183, DUS2, DDX28, CABLES1, RPL6,
LIFR, ZNF790, WAC, TBL3, RFFL, P4HA1, NLE1, NAA20, ARHGEF12, PRRG2, PIGL, NOSIP, LRRC59, DCP1B, ADCY9, PTPRN, PPP6R1, SLX1B, SLX1A, RNF130, PARL, CZIB, CD63, CD320, BOLA2B,
BOLA2, ALKBH3, SULT2B1, KDSR, ZNF292, MNAT1, GOLPH3, SLC35B1, PRPF18, MXD1, EEF1AKMT2, VARS1, PRDX1, TMEM18, SSBP2, ERI1, YARS1, S100PBP, AHI1, TOMM22, SPRYD7, ELAC1, DHRS13, ZSCAN22, PSMC4,
HNRNPD, FUS, EFTUD2, CNIH3, DNAAF19, MVK, SYP, CPE, MDP1, CLCC1, PPIL1, MTERF1, ZNF181, VGF, PTEN, LRP6, BOLA2-SMG1P6, NFKBIL1, GNB2, EIF1AD, BANF1, ATP6V1G2, TFRC, SEMA6A, SECISBP2L,
FBXO31, COG7, BRF2, SNF8, DHRS4, C16orf95, SRP9, GSTK1, EIF2B5, ATXN2L, SRSF10, PDE8A, TRPC4AP, RNF11, NET1, ZNF546, SRFBP1, ALG10, SMG5, RANGAP1, CCDC91, CAMLG, NDUFB7, ARID1A, SPEF2,
SARAF, PYCR2, POR, PHIP, NSG2, CSE1L, ZFYVE27, TPRKB, CTR9, RPL38, NOB1, ARIH1, ZNF428, PYURF, PIGY, MRPS35, KIF2A, HERC3, G2E3, TCAIM, YBEY, UCKL1, TNIP1, STK10, SEC62,
REX1BD, METTL1, MCM3AP, EEF1AKMT3, CYP4V2, RPS29, SEC23B, RPS14, RINT1, E2F6, SRSF11, RPS12, NFE2L2, LRRC40, VPS52, SPNS1, SEC22B, RPS18, RESF1, EXD1, CHP1, ZNF420, REXO4, PRKRA, PJVK,
NSA2, MRPS18C, HELQ, GFM2, FAM3C, SIRT1, NOP16, HIGD2A, FAN1, TOR1A, SLC39A11, CBFA2T2, TAS1R1, RITA1, NOL9, DTD2, DDX54, CFAP69, SLC30A5, IQCH, AAGAB, TINF2, RSRC1, PDE11A, MPHOSPH10,
MKRN2, MCEE, IKZF3, LAMTOR5, DNAJC25-GNG10, DNAJC25, MRPS17, MITD1, H4C4, FXN, SNX17, PHF3, NDUFAF5, FGFBP3, ESF1, EIF2B4, ZFPL1, ULBP1, TAGLN2, RMND5A, HASPIN, EEF1AKMT4-ECE2, EEF1AKMT4, CDCA5, ALG3,
SRGAP1, NUP54, ERLIN2, CHMP7, UBR2, PMS1, ORMDL1, NUP153, MTMR2, TRA2B, S100A2, PM20D2, EMB, DNMT3A, TVP23B, RAD50, NID1, CCDC88C, FAABTP, SDSL, RBBP9, MED18, CHRM4, C19orf53, SRP54,
MAZ, AMOTL1, ZCCHC3, WDFY1, TENT2, FZD1, CYB5R4, ZNF408, ARHGAP1, SLC25A21, RABL2B, MRM3, GLOD4, B3GALNT2, ZNF248, TDP2, SMIM26, SLC25A28, RIOK1, POLE4, CAGE1, ACOT13, ZFP62, IL17F, GNAL,
USP4, SRP68, RPL31, POLR3F, PKN2, MRPL4, MLEC, FAAH, DZANK1, RRP15, RAD52, LNPEP, STX4, RAB11A, PGGT1B, NBN, GTF2B, FBXO22, C2orf42, AMZ2, STMN3, PDE12, ZGPAT, TTPAL, TMEM115,
SUPT5H, STRADA, RPS20, DNAH14, CLTC, ARFRP1, ZNF846, SVOP, PGS1, KMT2D, DTWD2, CACTIN, SENP8, RCN2, MYO9A, FUCA2, SLC35A1, RSRP1, PPIL4, PIK3R3, PDGFRA, PCBP2, ZNF891, ZNF10, DYNLT2,
RMDN2, PDXDC1, PCK2, GNE, GFRA3, ERMARD, TMEM259, MRPL55, CRBN, CAT, SARS1, S100A4, POLR3D, H1-2, XRN2, VPS45, VPS26C, TCF3, NOTCH2NLC, MARCHF4, ZNF341, RMND5B, HEXIM1, GEMIN7, FAM149B1,
ECD, COMMD1, ZNF629, SASS6, HEXIM2, GINS3, DRC8, CHGA, CCZ1B, TAF8, SEZ6, RAB5IF, GABPB2, EIF2S2, SNRPE, SKIC2, SF3A1, SEC24A, RUVBL1, NELFE, CCDC157, CBX1, ACSL3, SRSF6, SNRNP35,
PTPN11, PROSER3, KCTD18, EMC9, EIF3E, VARS2, THNSL1, JAKMIP2, HAUS4, ABHD12, SSNA1, MRPS15, HEATR1, ANAPC2, ZNF326, RPTOR, DR1, TM2D1, SNX19, PDSS2, CEP120, ATAD2B, TSC2, NTHL1, MEMO1,
CWC25, TOX4, SIK2, RAB2B, KAT5, EIF3CL, STAT1, KEAP1, IMPACT, EPM2A, TXNDC15, RGL2, DDHD2, CYB5R3, BOLA3, ZNF221, ZC3HC1, SLC25A10, MRPL1, KLF11, C18orf21, THUMPD3, RRP9, PARP3, METTL8
